Lipoyltransferase 1 Deficiency
Homo sapiens, Rat Genome Database disease ontology annotations

Identifier: DOID:9008121
Synonyms: LIPOYL TRANSFERASE 1 DEFICIENCY; LIPT1D; LIPT1-related condition
Parent terms: is a Leigh disease
Evidence codes: IAGP association of genotype and phenotype

Genes annotated directly (1):
- LIPT1 (lipoyltransferase 1): IAGP from OMIM
